Organism: Homo sapiens
Source: Human Phenotype Ontology gene annotations

Genes with this phenotype in their diseases (282):
- BAP1: Kury-Isidor syndrome (OMIM:619762, 1/11)
- BBS2: Bardet-Biedl syndrome (ORPHA:110, occasional)
- AMOTL1: craniofaciocardiohepatic syndrome (OMIM:621192, 1/1)
- DYNC2I2: Short rib-polydactyly syndrome, Verma-Naumoff type (ORPHA:93271, frequent)
- NSDHL: CHILD syndrome (ORPHA:139, very rare); CHILD syndrome (OMIM:308050)
- TOP2B: B-cell immunodeficiency, distal limb anomalies, and urogenital malformations (OMIM:609296, 1/1)
- PEX10: Zellweger syndrome (ORPHA:912, frequent)
- IARS1: growth retardation, intellectual developmental disorder, hypotonia, and hepatopathy (OMIM:617093, 1/1); Growth delay-intellectual disability-hepatopathy syndrome (ORPHA:541423, occasional)
- MID1: Opitz GBBB syndrome (ORPHA:2745, occasional)
- XPO1: 2p15p16.1 microdeletion syndrome (ORPHA:261349, frequent)
- NIPBL: Cornelia de Lange syndrome 1 (OMIM:122470, 1/1)
- TBX18: congenital anomalies of kidney and urinary tract 2 (OMIM:143400, 2/12)
- ATRX: X-linked alpha-thalassemia-intellectual disability syndrome (ORPHA:847, occasional); alpha-thalassemia/impaired intellectual development syndrome, X-linked (OMIM:301040)
- FGFR2: Pfeiffer syndrome type 3 (ORPHA:93260, occasional); Lacrimoauriculodentodigital syndrome (ORPHA:2363, very rare); Apert syndrome (OMIM:101200)
- MBTPS2: Ichthyosis follicularis-alopecia-photophobia syndrome (ORPHA:2273, occasional)
- ARL3: Joubert syndrome 35 (OMIM:618161, 1/4)
- MIA3: odontochondrodysplasia 2 with hearing loss and diabetes (OMIM:619269, 1/4)
- VPS35L: 3C syndrome (ORPHA:7, occasional)
- CHD7: CHARGE syndrome (ORPHA:138, occasional); CHARGE syndrome (OMIM:214800)
- MED12: cholestasis-pigmentary retinopathy-cleft palate syndrome (OMIM:301068, 4/4); Hardikar syndrome (ORPHA:1415, occasional)
- TBC1D24: DOORS syndrome (ORPHA:79500, very rare)
- SALL4: Duane-radial ray syndrome (OMIM:607323)
- MAP2K1: cardiofaciocutaneous syndrome 1 (OMIM:115150); Cardiofaciocutaneous syndrome (ORPHA:1340, occasional)
- SCARF2: Van den Ende-Gupta syndrome (ORPHA:2460, occasional)
- CHST14: Musculocontractural Ehlers-Danlos syndrome (ORPHA:2953, occasional); Ehlers-Danlos syndrome, musculocontractural type 1 (OMIM:601776)
- PEX5: Zellweger syndrome (ORPHA:912, frequent)
- BRAF: cardiofaciocutaneous syndrome 1 (OMIM:115150); Cardiofaciocutaneous syndrome (ORPHA:1340, occasional)
- CHRNA3: urinary bladder, atony of (OMIM:191800, 2/5)
- COG1: COG1-congenital disorder of glycosylation (OMIM:611209, 1/2)
- KANSL1: Koolen-de Vries syndrome (OMIM:610443)
- NBN: Nijmegen breakage syndrome (OMIM:251260)
- PGAP2: Hyperphosphatasia-intellectual disability syndrome (ORPHA:247262, occasional)
- NDUFAF3 (NADH:ubiquinone oxidoreductase complex assembly factor 3): mitochondrial complex I deficiency, nuclear type 18 (OMIM:618240, 1/5)
- LTBP4: cutis laxa with severe pulmonary, gastrointestinal and urinary anomalies (OMIM:613177, 2/4)
- GPC3: Simpson-Golabi-Behmel syndrome (ORPHA:373, frequent); Simpson-Golabi-Behmel syndrome type 1 (OMIM:312870, 1/1)
- GATA3: Hypoparathyroidism-sensorineural deafness-renal disease syndrome (ORPHA:2237, frequent)
- ARID1B: Coffin-Siris syndrome 1 (OMIM:135900)
- SDCCAG8: Bardet-Biedl syndrome (ORPHA:110, occasional)
- WDPCP: Bardet-Biedl syndrome (ORPHA:110, occasional)
- HLA-DPB1: Granulomatosis with polyangiitis (ORPHA:900, occasional)
- MASP1: 3MC syndrome 1 (OMIM:257920)
- ERCC8: Cockayne syndrome type 3 (ORPHA:90324, occasional)
- RNU4ATAC: Microcephalic osteodysplastic primordial dwarfism types I and III (ORPHA:2636, very frequent)
- PIEZO2: Marden-Walker syndrome (ORPHA:2461, occasional)
- CRTAP: osteogenesis imperfecta type 7 (OMIM:610682)
- ITGA6: Junctional epidermolysis bullosa with pyloric atresia (ORPHA:79403, frequent)
- RBM10: TARP syndrome (OMIM:311900); TARP syndrome (ORPHA:2886, occasional)
- GRIA3: X-linked intellectual disability due to GRIA3 mutations (ORPHA:364028, occasional)
- SHH (sonic hedgehog signaling molecule): holoprosencephaly 3 (OMIM:142945)
- KDM6A: Kabuki syndrome (ORPHA:2322, occasional); Kabuki syndrome 1 (OMIM:147920, 1/5)
- DLG5: Yuksel-Vogel-Bauer syndrome (OMIM:620703, 1/2)
- REL: 2p15p16.1 microdeletion syndrome (ORPHA:261349, frequent)
- ATP7A: occipital horn syndrome (OMIM:304150)
- CD81: immunodeficiency, common variable, 6 (OMIM:613496, 1/1)
- DYNC2H1: Short rib-polydactyly syndrome, Verma-Naumoff type (ORPHA:93271, frequent)
- RECQL4: Baller-Gerold syndrome (ORPHA:1225, occasional)
- PRKCZ: 1p36 deletion syndrome (ORPHA:1606, occasional)
- ARL6 (ARF like GTPase 6): Bardet-Biedl syndrome (ORPHA:110, occasional)
- CCNQ: syndactyly-telecanthus-anogenital and renal malformations syndrome (OMIM:300707, 2/6)
- STRA6: microphthalmia, syndromic 9 (OMIM:601186)
- BBS4: Bardet-Biedl syndrome (ORPHA:110, occasional)
- DYNC2I1: Short rib-polydactyly syndrome, Verma-Naumoff type (ORPHA:93271, frequent)
- COL18A1: Knobloch syndrome 1 (OMIM:267750, 1/12)
- HSPG2: 1p36 deletion syndrome (ORPHA:1606, occasional)
- MMP23B: 1p36 deletion syndrome (ORPHA:1606, occasional)
- LAMA3: Severe generalized junctional epidermolysis bullosa (ORPHA:79404, occasional)
- ROR2: Autosomal recessive Robinow syndrome (ORPHA:1507, occasional); autosomal recessive Robinow syndrome (OMIM:268310, 1/2)
- SOS1 (SOS Ras/Rac guanine nucleotide exchange factor 1): Noonan syndrome 4 (OMIM:610733, 1/13)
- SPART: Autosomal recessive spastic paraplegia type 20 (ORPHA:101000, very rare)
- RAD51C: Fanconi anemia complementation group O (OMIM:613390, 1/3)
- MKS1: Bardet-Biedl syndrome (ORPHA:110, occasional)
- PGAP3: Hyperphosphatasia-intellectual disability syndrome (ORPHA:247262, occasional)
- RAB3GAP1: Micro syndrome (ORPHA:2510, occasional)
- PEX14: Zellweger syndrome (ORPHA:912, frequent)
- PLEC: Epidermolysis bullosa simplex with pyloric atresia (ORPHA:158684, occasional)
- XDH: xanthinuria type I (OMIM:278300)
- PIGV: Hyperphosphatasia-intellectual disability syndrome (ORPHA:247262, occasional)
- EP300: Rubinstein-Taybi syndrome due to EP300 haploinsufficiency (ORPHA:353284, occasional); Rubinstein-Taybi syndrome due to CREBBP mutations (OMIM:180849, 1/1)
- PAX7: myopathy, congenital, progressive, with scoliosis (OMIM:618578, 1/5)
- MED16: Guillouet-Gordon syndrome (OMIM:621220, 1/1)
- TBX1: DiGeorge syndrome (OMIM:188400, 16/88); 22q11.2 duplication syndrome (ORPHA:1727, occasional)
- PEX13: Zellweger syndrome (ORPHA:912, frequent)
- PTPN22: Granulomatosis with polyangiitis (ORPHA:900, occasional)
- TASP1: Suleiman-El-Hattab syndrome (OMIM:618950, 1/4)
- TAPT1: complex lethal osteochondrodysplasia (OMIM:616897)
- EYA1: BOR syndrome (ORPHA:107, occasional)
- CIROZ: visceral heterotaxy 14 (OMIM:621080, 2/2)
- HNRNPK: Neurodevelopmental disorder-craniofacial dysmorphism-cardiac defect-skeletal anomalies syndrome due to a point mutation (ORPHA:453504, frequent); Au-Kline syndrome (OMIM:616580, 1/2); Neurodevelopmental disorder-craniofacial dysmorphism-cardiac defect-skeletal anomalies syndrome due to 9q21.3 microdeletion (ORPHA:352665, frequent)
- MYMK: Carey-Fineman-Ziter syndrome (ORPHA:1358, occasional)
- POLE: IMAGe syndrome (ORPHA:85173, very frequent)
- UGGT1: Congenital disorder of glycosylation, type IICC (OMIM:621381, 1/1)
- IFT74: Bardet-Biedl syndrome (ORPHA:110, occasional)
- GREB1L: renal hypodysplasia/aplasia 3 (OMIM:617805, very rare)
- GEMIN4: neurodevelopmental disorder with microcephaly, cataracts, and renal abnormalities (OMIM:617913, 1/3)
- MED25: congenital cataract-microcephaly-nevus flammeus simplex-severe intellectual disability syndrome (OMIM:616449, occasional); Basel-Vanagaite-Smirin-Yosef syndrome (ORPHA:464738, occasional)
- SEMA3E: CHARGE syndrome (ORPHA:138, occasional)
- MED11: neurodegeneration with developmental delay, early respiratory failure, myoclonic seizures, and brain abnormalities (OMIM:620327, 1/6)
- ZMYM2: neurodevelopmental-craniofacial syndrome with variable renal and cardiac abnormalities (OMIM:619522, 1/19)
- B4GAT1: muscular dystrophy-dystroglycanopathy (congenital with brain and eye anomalies), type A13 (OMIM:615287)
- PIGL: Hyperphosphatasia-intellectual disability syndrome (ORPHA:247262, occasional); CHIME syndrome (ORPHA:3474, occasional); CHIME syndrome (OMIM:280000)
- DYRK1A: Intellectual disability syndrome due to a DYRK1A point mutation (ORPHA:464311, very rare); DYRK1A-related intellectual disability syndrome (OMIM:614104, 1/1)
- PEX16: Zellweger syndrome (ORPHA:912, frequent)
- BCL11A: 2p15p16.1 microdeletion syndrome (ORPHA:261349, frequent)
- IFT80 (intraflagellar transport 80): Short rib-polydactyly syndrome, Verma-Naumoff type (ORPHA:93271, frequent)
- CENPF: Stromme syndrome (OMIM:243605)
- SCLT1: Bardet-Biedl syndrome (ORPHA:110, occasional)
- MEG3: Kagami-Ogata syndrome due to maternal 14q32.2 microdeletion (ORPHA:254528, occasional)
- GLI3: Pallister-Hall syndrome (OMIM:146510)
- BRF1: Cerebellar-facial-dental syndrome (ORPHA:444072, occasional)
- LZTFL1 (leucine zipper transcription factor like 1): Bardet-Biedl syndrome (ORPHA:110, occasional)
- POLR3A: Wiedemann-Rautenstrauch syndrome (ORPHA:3455, frequent)
- COG7: COG7-congenital disorder of glycosylation (OMIM:608779, 1/3)
- SOX17: vesicoureteral reflux 3 (OMIM:613674, 2/4)
- PEX3: Zellweger syndrome (ORPHA:912, frequent)
- BBS9: Bardet-Biedl syndrome (ORPHA:110, occasional)
- PPFIA3: PPFIA3-related neurodevelopmental disorder (OMIM:621122, 1/5)
- FOXF1: alveolar capillary dysplasia with misalignment of pulmonary veins (OMIM:265380, 13/51); Congenital alveolar capillary dysplasia (ORPHA:210122, occasional)
- SIX5: BOR syndrome (ORPHA:107, occasional)
- SCAF4: Fliedner-Zweier syndrome (OMIM:620511, 1/5)
- FGFR3: Lacrimoauriculodentodigital syndrome (ORPHA:2363, very rare)
- LAMB3: Severe generalized junctional epidermolysis bullosa (ORPHA:79404, occasional)
- CFAP418: Bardet-Biedl syndrome (ORPHA:110, occasional)
- PEX26 (peroxisomal biogenesis factor 26): Zellweger syndrome (ORPHA:912, frequent)
- BBS10: Bardet-Biedl syndrome (ORPHA:110, occasional)
- HYLS1: hydrolethalus syndrome 1 (OMIM:236680)
- PEX11B: Zellweger syndrome (ORPHA:912, frequent)
- PIGW: Hyperphosphatasia-intellectual disability syndrome (ORPHA:247262, occasional)
- WFS1: Wolfram syndrome 1 (OMIM:222300, 8/10)
- CAMK2A: intellectual developmental disorder, autosomal dominant 53 (OMIM:617798, 1/14)
- LMOD1: megacystis-microcolon-intestinal hypoperistalsis syndrome 3 (OMIM:619362, 1/1)
- B3GLCT: Peters plus syndrome (ORPHA:709, occasional); Peters plus syndrome (OMIM:261540)
- SETBP1: Schinzel-Giedion midface retraction syndrome (OMIM:269150); Schinzel-Giedion syndrome (ORPHA:798, frequent)
- CEP19: Bardet-Biedl syndrome (ORPHA:110, occasional)
- CREBBP: Rubinstein-Taybi syndrome due to 16p13.3 microdeletion (ORPHA:353281, occasional); Rubinstein-Taybi syndrome due to CREBBP mutations (OMIM:180849, 1/1); Rubinstein-Taybi syndrome due to CREBBP mutations (ORPHA:353277, occasional)
- ACTG2: Megacystis-Microcolon-Intestinal Hypoperistalsis Syndrome 5 (OMIM:619431, 1/2); visceral myopathy 1 (OMIM:155310)
- CEP290: Bardet-Biedl syndrome (ORPHA:110, occasional)
- ACTB: Baraitser-Winter cerebrofrontofacial syndrome (ORPHA:2995, frequent)
- NRIP1 (nuclear receptor interacting protein 1): congenital anomalies of kidney and urinary tract 3 (OMIM:618270, 1/7)
- CCBE1: Hennekam lymphangiectasia-lymphedema syndrome 1 (OMIM:235510)
- TFAP2A: Branchio-oculo-facial syndrome (ORPHA:1297, occasional)
- G6PC3: autosomal recessive severe congenital neutropenia due to G6PC3 deficiency (OMIM:612541, occasional)
- PPP3CA: arthrogryposis, cleft palate, craniosynostosis, and impaired intellectual development (OMIM:618265, 1/2)
- CTLA4: Granulomatosis with polyangiitis (ORPHA:900, occasional)
- TP63: ectrodactyly, ectodermal dysplasia, and cleft lip-palate syndrome 3 (OMIM:604292); EEC syndrome (ORPHA:1896, frequent)
- PRDM16: 1p36 deletion syndrome (ORPHA:1606, occasional)
- CTNNB1: Desmoid tumor (ORPHA:873, occasional)
- POLR1A: acrofacial dysostosis Cincinnati type (OMIM:616462, 1/1)
- IFT172: Bardet-Biedl syndrome (ORPHA:110, occasional)
- CDC42 (cell division cycle 42): Takenouchi-Kosaki syndrome (OMIM:616737); Takenouchi-Kosaki syndrome (ORPHA:487796, occasional)
- SOX9: Campomelic dysplasia (ORPHA:140, occasional); campomelic dysplasia (OMIM:114290)
- PIGN: Fryns syndrome (ORPHA:2059, occasional); multiple congenital anomalies-hypotonia-seizures syndrome 1 (OMIM:614080); Multiple congenital anomalies-hypotonia-seizures syndrome (ORPHA:280633, occasional)
- BBS5: Bardet-Biedl syndrome (ORPHA:110, occasional)
- UBE4B: 1p36 deletion syndrome (ORPHA:1606, occasional)
- MYCN: Megalencephaly-Polydactyly Syndrome (OMIM:620748, 1/1); Feingold syndrome type 1 (ORPHA:391641, occasional)
- HOXA13: hand-foot-genital syndrome (OMIM:140000, 1/1)
- KAT6A: KAT6-related intellectual disability-craniofacial anomalies-cardiac defects syndrome (ORPHA:457193, occasional); autosomal dominant intellectual disability-craniofacial anomalies-cardiac defects syndrome (OMIM:616268, 1/4)
- PGM1: PGM1-congenital disorder of glycosylation (OMIM:614921, 1/11)
- KAT6B: genitopatellar syndrome (OMIM:606170, 16/19); Genitopatellar syndrome (ORPHA:85201, very frequent)
- TBC1D20: Micro syndrome (ORPHA:2510, occasional)
- HDAC4: neurodevelopmental disorder with central hypotonia and dysmorphic facies (OMIM:619797, 1/6)
- PIGO: Hyperphosphatasia-intellectual disability syndrome (ORPHA:247262, occasional)
- IPO8: VISS syndrome (OMIM:619472, 6/21)
- OFD1: Orofaciodigital syndrome type 1 (ORPHA:2750, occasional)
- PEX2: Zellweger syndrome (ORPHA:912, frequent)
- PIGA (phosphatidylinositol glycan anchor biosynthesis class A): multiple congenital anomalies-hypotonia-seizures syndrome 2 (OMIM:300868, 1/1)
- WDR35: Short rib-polydactyly syndrome, Verma-Naumoff type (ORPHA:93271, frequent)
- GNB1: Global developmental delay-neuro-ophthalmological abnormalities-seizures-intellectual disability syndrome (ORPHA:488613, occasional); intellectual developmental disorder, autosomal dominant 42 (OMIM:616973, 2/13)
- FAM20C: lethal osteosclerotic bone dysplasia (OMIM:259775, occasional)
- FBXL4: mitochondrial DNA depletion syndrome 13 (OMIM:615471, 1/1)
- RERE: 1p36 deletion syndrome (ORPHA:1606, occasional)
- DHCR7: Smith-Lemli-Opitz syndrome (ORPHA:818, occasional); Smith-Lemli-Opitz syndrome (OMIM:270400)
- PIGY: Hyperphosphatasia-intellectual disability syndrome (ORPHA:247262, occasional)
- PRTN3: Granulomatosis with polyangiitis (ORPHA:900, occasional)
- RTL1: Kagami-Ogata syndrome due to maternal 14q32.2 microdeletion (ORPHA:254528, occasional)
- TRIM32: Bardet-Biedl syndrome (ORPHA:110, occasional)
- NXN: Autosomal recessive Robinow syndrome (ORPHA:1507, occasional)
- EN1 (engrailed homeobox 1): ENDOVE SYNDROME, LIMB-BRAIN TYPE (OMIM:619218, 1/1)
- WBP4 (WW domain binding protein 4): NEURODEVELOPMENTAL DISORDER WITH HYPOTONIA, FEEDING DIFFICULTIES, FACIAL DYSMORPHISM, AND BRAIN ABNORMALITIES (OMIM:620852, 1/10)
- PLD1: cardiac valvular defect, developmental (OMIM:212093)
- CACHD1: Davis-Wells syndrome (OMIM:621566, 2/2)
- PDPN: 1p36 deletion syndrome (ORPHA:1606, occasional)
- MAP2K2: cardiofaciocutaneous syndrome 1 (OMIM:115150); Cardiofaciocutaneous syndrome (ORPHA:1340, occasional)
- ERCC6: Cockayne syndrome type 3 (ORPHA:90324, occasional)
- CCDC22: 3C syndrome (ORPHA:7, occasional)
- FLI1: Jacobsen syndrome (ORPHA:2308, occasional)
- JKAMP: neurodevelopmental disorder with seizures and impaired intellectual and language development (OMIM:621533, 1/1)
- SCAPER: Bardet-Biedl syndrome (ORPHA:110, occasional)
- WLS: Zaki syndrome (OMIM:619648, 1/9)
- ZFX: intellectual developmental disorder, X-linked, syndromic 37 (OMIM:301118, 2/17)
- WASHC5: Ritscher-Schinzel syndrome 1 (OMIM:220210); 3C syndrome (ORPHA:7, occasional)
- FLNA: Otopalatodigital syndrome type 2 (ORPHA:90652, frequent); Melnick-Needles syndrome (ORPHA:2484, frequent); otopalatodigital syndrome type 2 (OMIM:304120); 4 more
- WNT5A: autosomal dominant Robinow syndrome 1 (OMIM:180700)
- MYOD1: myopathy, congenital, with diaphragmatic defects, respiratory insufficiency, and dysmorphic facies (OMIM:618975, 1/3)
- NAA10: Microphthalmia, Lenz type (ORPHA:568, frequent)
- RAB23: RAB23-related Carpenter syndrome (OMIM:201000)
- NPHP1: Bardet-Biedl syndrome (ORPHA:110, occasional)
- LRRC7: autosomal dominant intellectual developmental disorder 77 (OMIM:621415, 1/2)
- NSD1: Sotos syndrome (ORPHA:821, very rare); Sotos syndrome (OMIM:117550, 2/8)
- SKI: 1p36 deletion syndrome (ORPHA:1606, occasional)
- CASZ1: 1p36 deletion syndrome (ORPHA:1606, occasional)
- LAMC2 (laminin subunit gamma 2): Severe generalized junctional epidermolysis bullosa (ORPHA:79404, occasional)
- BNC2: Posterior urethral valve (ORPHA:93110, frequent)
- ALG9: ALG9-CDG (ORPHA:79328, occasional)
- ERI1: spondyloepimetaphyseal dysplasia, Guo-Campeau type (OMIM:620663, 2/4); Hoxha-Aliu syndrome (OMIM:620662, 1/4)
- CHRM3: prune belly syndrome (OMIM:100100)
- ITGB4: Epidermolysis bullosa simplex with pyloric atresia (ORPHA:158684, occasional); Junctional epidermolysis bullosa with pyloric atresia (ORPHA:79403, frequent)
- PSKH1: cholestasis, progressive familial intrahepatic, 13 (OMIM:620962, 2/5)
- LMNB1 (lamin B1): microcephaly 26, primary, autosomal dominant (OMIM:619179, 1/6)
- LRIG2: urofacial syndrome 2 (OMIM:615112, 1/5); Urofacial syndrome (ORPHA:2704, frequent)
- RORA: intellectual developmental disorder with or without epilepsy or cerebellar ataxia (OMIM:618060, 1/16)
- BBS1: Bardet-Biedl syndrome (ORPHA:110, occasional)
- RAB18: Micro syndrome (ORPHA:2510, occasional)
- SIX1: BOR syndrome (ORPHA:107, occasional)
- NFIA: brain malformations with or without urinary tract defects (OMIM:613735, 1/1)
- APC: Desmoid tumor (ORPHA:873, occasional)
- DSE: Musculocontractural Ehlers-Danlos syndrome (ORPHA:2953, occasional)
- B3GALT6: Al-Gazali Syndrome (OMIM:609465, 1/1)
- ZEB2: Mowat-Wilson syndrome due to a ZEB2 point mutation (ORPHA:261552, occasional); Mowat-Wilson syndrome due to monosomy 2q22 (ORPHA:261537, occasional)
- BBIP1: Bardet-Biedl syndrome (ORPHA:110, occasional)
- HOXD13: VACTERL/VATER association (ORPHA:887, occasional)
- APC2: Sotos syndrome (ORPHA:821, very rare)
- EMILIN1: arterial tortuosity-bone fragility syndrome (OMIM:620908, 4/6)
- HPSE2: Urofacial syndrome (ORPHA:2704, frequent); urofacial syndrome type 1 (OMIM:236730)
- TRRAP: developmental delay with or without dysmorphic facies and autism (OMIM:618454, 6/24)
- RAB3GAP2: Micro syndrome (ORPHA:2510, occasional)
- GPC4: Simpson-Golabi-Behmel syndrome (ORPHA:373, frequent)
- UBR1: Johanson-Blizzard syndrome (OMIM:243800); Johanson-Blizzard syndrome (ORPHA:2315, occasional)
- ATP6V1B2: DOORS syndrome (ORPHA:79500, very rare)
- CDKN1C: IMAGe syndrome (ORPHA:85173, very frequent)
- NCAPG2: Khan-Khan-Katsanis syndrome (OMIM:618460, 2/2)
- LUZP1: 1p36 deletion syndrome (ORPHA:1606, occasional)
- BCOR: Microphthalmia, Lenz type (ORPHA:568, frequent)
- MKKS: McKusick-Kaufman syndrome (OMIM:236700); Bardet-Biedl syndrome (ORPHA:110, occasional); McKusick-Kaufman syndrome (ORPHA:2473, frequent)
- KIAA0753: orofaciodigital syndrome XV (OMIM:617127, 1/1)
- YY1: Gabriele-de Vries syndrome (ORPHA:506358, occasional); Gabriele de Vries syndrome (OMIM:617557, 2/8)
- PEX6: Zellweger syndrome (ORPHA:912, frequent)
- TBX15: pelviscapular dysplasia (OMIM:260660)
- NF1 (neurofibromin 1): Neurofibromatosis type 1 due to NF1 mutation or intragenic deletion (ORPHA:363700, very rare)
- ARNT2 (aryl hydrocarbon receptor nuclear translocator 2): Webb-Dattani syndrome (OMIM:615926, 6/6)
- GABRD: 1p36 deletion syndrome (ORPHA:1606, occasional)
- EHMT1: Kleefstra syndrome 1 (OMIM:610253, 2/115)
- FGF10: Lacrimoauriculodentodigital syndrome (ORPHA:2363, very rare)
- BBS7: Bardet-Biedl syndrome (ORPHA:110, occasional)
- DPYSL5 (dihydropyrimidinase like 5): 3C syndrome (ORPHA:7, occasional)
- ACTG1: Baraitser-Winter cerebrofrontofacial syndrome (ORPHA:2995, frequent)
- MAP3K7: Frontometaphyseal dysplasia (ORPHA:1826, frequent)
- PEX12: Zellweger syndrome (ORPHA:912, frequent)
- OTUD5: multiple congenital anomalies-neurodevelopmental syndrome, X-linked (OMIM:301056, 1/10)
- SPEN: 1p36 deletion syndrome (ORPHA:1606, occasional)
- TOGARAM1: Joubert syndrome 37 (OMIM:619185, 1/5)
- SGSM3: autosomal recessive intellectual developmental disorder 84 (OMIM:620401, 1/1)
- DDB1: White-Kernohan syndrome (OMIM:619426, 1/8)
- TTC8: Bardet-Biedl syndrome (ORPHA:110, occasional)
- PEX19: Zellweger syndrome (ORPHA:912, frequent)
- ZIC3: VACTERL association, X-linked, with or without hydrocephalus (OMIM:314390)
- IFT27: Bardet-Biedl syndrome (ORPHA:110, occasional); Bardet-Biedl syndrome 19 (OMIM:615996, 2/23)
- KCNAB2: 1p36 deletion syndrome (ORPHA:1606, occasional)
- FGFR1 (fibroblast growth factor receptor 1): encephalocraniocutaneous lipomatosis (OMIM:613001)
- RFX7: intellectual developmental disorder, autosomal dominant 71, with behavioral abnormalities (OMIM:620330, 1/14)
- KRAS: cardiofaciocutaneous syndrome 1 (OMIM:115150); Cardiofaciocutaneous syndrome (ORPHA:1340, occasional)
- DVL1: autosomal dominant Robinow syndrome 1 (OMIM:180700)
- PORCN: focal dermal hypoplasia (OMIM:305600); Focal dermal hypoplasia (ORPHA:2092, very rare)
- ATN1: congenital hypotonia, epilepsy, developmental delay, and digital anomalies (OMIM:618494, very rare)
- KMT2D (lysine methyltransferase 2D): Kabuki syndrome (ORPHA:2322, occasional); Kabuki syndrome 1 (OMIM:147920, 1/5)
- CPT2: carnitine palmitoyl transferase II deficiency, neonatal form (OMIM:608836, 1/2)
- PTBP1: STAD syndrome (OMIM:621495, 1/1)
- PEX1: peroxisome biogenesis disorder 1A (Zellweger) (OMIM:214100); Zellweger syndrome (ORPHA:912, frequent)
- HLA-DPA1: Granulomatosis with polyangiitis (ORPHA:900, occasional)
- ARPC4 (actin related protein 2/3 complex subunit 4): developmental delay, language impairment, and ocular abnormalities (OMIM:620141)
- FOCAD: liver disease, severe congenital (OMIM:619991, 2/14)
- ERBB3: lethal congenital contracture syndrome 2 (OMIM:607598)
- DLK1: Kagami-Ogata syndrome due to maternal 14q32.2 microdeletion (ORPHA:254528, occasional)
- EBP: X-linked dominant chondrodysplasia punctata (ORPHA:35173, very rare); X-linked chondrodysplasia punctata 2 (OMIM:302960, 1/8)
- SRCAP: Floating-Harbor syndrome (ORPHA:2044, occasional); Floating-Harbor syndrome (OMIM:136140, 1/13)
- IFT56: biliary, renal, neurologic, and skeletal syndrome (OMIM:619534, 1/6)
- BCKDK: branched-chain keto acid dehydrogenase kinase deficiency (OMIM:614923, 1/17)
- USP9X: X-linked female restricted facial dysmorphism-short stature-choanal atresia-intellectual disability (ORPHA:480880, occasional); intellectual developmental disorder, X-linked 99, syndromic, female-restricted (OMIM:300968)
- DDX6: intellectual developmental disorder with impaired language and dysmorphic facies (OMIM:618653, 1/4)
- CA2: Osteopetrosis with renal tubular acidosis (ORPHA:2785, occasional)
- MYMX: Carey-Fineman-Ziter syndrome (ORPHA:1358, occasional)
- MAU2: Cornelia de Lange syndrome 7 (OMIM:621570, 1/1)
- BBS12: Bardet-Biedl syndrome (ORPHA:110, occasional); Bardet-Biedl syndrome 12 (OMIM:615989, 1/2)

Genes in whose patients this phenotype was looked for and not seen (1):
- EPG5 (ectopic P-granules 5 autophagy tethering factor): neurodevelopmental disorder with parkinsonism or other movement abnormalities (OMIM:621506, 0/8)

Phenotype: Hydronephrosis
Severe distention of the kidney with dilation of the renal pelvis and calices.
Identifier: HP:0000126
Parent terms: is a Dilatation of the renal pelvis
